czech
Homo sapiens, Harmonizome dataset GeneRIF Biological Term Annotations

Set type: biological term
Association: gene-biological term associations from literature-supported statements describing functions of genes
Measurement: association by literature curation

Genes (88):
ACE, ACTN4, ADIPOQ, ANGPTL4, APC, BDNF, BEST1, BRCA1, BRCA2, CBS, CCDC88B, CD46, CDKN2A, CDKN2B, CHEK2, CHST6, CLCN1, COL1A1, COL2A1, COL7A1, CR1, CTLA4, CYP21A2, CYP2C8, CYP2D6,
DNM2, EGFR, EGR2, ELP1, EPX, ESRRB, ETM2, EXOSC3, F5, GCK, GH2, HFE, HLA-DQB1, HLA-DRB1, HLA-DRB4, HNF1A, IFNG, IL18, IL23R, INS, INSIG2, KCNH2, KCNQ1, LDLR, LEP,
LEPR, LTA, LTF, MARVELD2, MC4R, MFN2, MMP8, MMP9, MTHFR, MUTYH, NBN, NEUROD1, NF1, NPHS2, ORMDL3, PAX4, PKD1, PKD2, POMC, PRKN, PSORS1C2, RPGR, RPS26, SERPINE1, SH3TC2,
SHOX, SLC25A13, SLC26A4, SOD2, SYN3, TBP, TGFB1, TGFBI, TLR4, TNF, TRPC6, VDR, ZEB1
